Organism: Mus musculus
Source: miEAA, GO Annotations indirect mature

microRNAs (33):
- mmu-miR-465b-5p
- mmu-miR-501-5p
- mmu-miR-590-3p
- mmu-miR-370-3p
- mmu-miR-5135
- mmu-miR-155-5p
- mmu-miR-3473a
- mmu-miR-329-3p
- mmu-miR-3065-5p
- mmu-miR-223-3p
- mmu-miR-1264-3p
- mmu-miR-465c-5p
- mmu-miR-363-5p
- mmu-miR-1199-5p
- mmu-miR-324-3p
- mmu-miR-362-5p
- mmu-miR-15a-5p
- mmu-miR-425-5p
- mmu-miR-188-5p
- mmu-miR-466l-3p
- mmu-miR-466i-3p
- mmu-miR-19b-3p
- mmu-miR-301b-3p
- mmu-miR-666-3p
- mmu-miR-136-5p
- mmu-miR-465a-5p
- mmu-miR-362-3p
- mmu-miR-99b-5p
- mmu-miR-882
- mmu-miR-185-5p
- mmu-miR-9-5p
- mmu-miR-340-5p
- mmu-miR-5107-5p

microRNA set: regulation of protein kinase activity (GO:0045859)
